Organism: Sus scrofa
Source: Gene Ontology annotations
Aspect: biological process
Evidence codes: IBA biological aspect of ancestor; IEA electronic annotation; ISS sequence or structural similarity

Genes annotated directly (7):
- CCL5 (C-C motif chemokine ligand 5): involved in, ISS
- IL6 (interleukin 6): involved in, IEA; ISS
- GCG (glucagon): involved in, ISS
- MTNR1B (melatonin receptor 1B): involved in, IBA; IEA
- SSTR5 (somatostatin receptor 5): involved in, IBA
- CELA2 (chymotrypsin like elastase 2): involved in, ISS
- HADH (hydroxyacyl-CoA dehydrogenase): involved in, ISS; IEA

Genes annotated directly: involved in, IEA (14):
ABCC8, ALOX5, G6PC2, GIP, HNF4A, IFNG, KCNJ11, NOS2, RFX3, RFX6, SLC8B1, SYT7, TFAP2B, TNF

Further genes annotated to more specific terms (52):
- GPER1 (G protein-coupled estrogen receptor 1)
- LRRC8A (leucine rich repeat containing 8 VRAC subunit A)
- CHGA (chromogranin A)
- SRRM3 (serine/arginine repetitive matrix 3)
- MCU (mitochondrial calcium uniporter)
- SRI (sorcin)
- BRSK2 (BR serine/threonine kinase 2)
- C2CD2L (C2CD2 like)
- ISL1 (ISL LIM homeobox 1)
- MLXIPL (MLX interacting protein like)
- SOX4 (SRY-box transcription factor 4)
- CACNG4 (calcium voltage-gated channel auxiliary subunit gamma 4)
- ABCA12 (ATP binding cassette subfamily A member 12)
- TM7SF3 (transmembrane 7 superfamily member 3)
- TRPM5 (transient receptor potential cation channel subfamily M member 5)
- F1RTW1
- ARRB1 (arrestin beta 1)
- KCNB1 (potassium voltage-gated channel subfamily B member 1)
- GHRL (ghrelin and obestatin prepropeptide)
- FOXO1 (forkhead box O1)
- PDX1 (pancreatic and duodenal homeobox 1)
- NR1D1 (nuclear receptor subfamily 1 group D member 1)
- PPP3CB (protein phosphatase 3 catalytic subunit beta)
- ADRA2A (adrenoceptor alpha 2A)
- SIRT4 (sirtuin 4)
- CACNA2D1 (calcium voltage-gated channel auxiliary subunit alpha2delta 1)
- INHBB (inhibin subunit beta B)
- NNAT (neuronatin)
- SLC2A2 (solute carrier family 2 member 2)
- RPH3AL (rabphilin 3A like (without C2 domains))
- SLC9B2 (solute carrier family 9 member B2)
- NR1H4 (nuclear receptor subfamily 1 group H member 4)
- PIM3 (Pim-3 proto-oncogene, serine/threonine kinase)
- CCN3 (cellular communication network factor 3)
- TCF7L2 (transcription factor 7 like 2)
- DOC2B (double C2 domain beta)
- IRS2
- ADCY5 (adenylate cyclase 5)
- EFNA5 (ephrin A5)
- ALDOA (aldolase, fructose-bisphosphate A)
- IRS1
- STXBP4 (syntaxin binding protein 4)
- RBP4 (retinol binding protein 4)
- STX4 (syntaxin 4)
- CAPN10 (calpain 10)
- NEUROD1 (neuronal differentiation 1)
- BLK (BLK proto-oncogene, Src family tyrosine kinase)
- AACS (acetoacetyl-CoA synthetase)
- ZBED6 (zinc finger BED-type containing 6)
- ADCY8 (adenylate cyclase 8)
- BAIAP3 (BAI1 associated protein 3)
- PLA2G6 (phospholipase A2 group VI)

GO term: regulation of insulin secretion
Any process that modulates the frequency, rate or extent of the regulated release of insulin.
Identifier: GO:0050796
Parent terms: is a regulation of protein secretion; is a regulation of peptide hormone secretion
Regulates: regulates insulin secretion
Child terms with annotated genes: positive regulation of insulin secretion (36); negative regulation of insulin secretion (14); regulation of insulin secretion involved in cellular response to glucose stimulus (27)
